Organism: Rattus norvegicus
Source: Gene Ontology annotations
Aspect: biological process
Evidence codes: ISS sequence or structural similarity

Genes annotated directly (1):
- Pde3a (phosphodiesterase 3A): involved in, ISS

GO term: regulation of ribonuclease activity
Any process that modulates the rate, frequency, or extent of ribonuclease activity, catalysis of the hydrolysis of phosphodiester bonds in chains of RNA.
Identifier: GO:0060700
Parent terms: is a regulation of catalytic activity; is a regulation of RNA metabolic process
